microRNA set: LIMD1-AS1
Species: Homo sapiens
Database: miEAA, NPInter mature

microRNAs (25):
- hsa-miR-758-3p
- hsa-miR-409-5p
- hsa-miR-7153-5p
- hsa-miR-30d-3p
- hsa-miR-6088
- hsa-miR-330-3p
- hsa-miR-425-5p
- hsa-miR-299-3p
- hsa-miR-490-3p
- hsa-miR-335-3p
- hsa-miR-199a-5p
- hsa-miR-199b-5p
- hsa-miR-4770
- hsa-miR-138-2-3p
- hsa-miR-5590-3p
- hsa-miR-489-3p
- hsa-miR-142-3p
- hsa-miR-1306-3p
- hsa-miR-186-3p
- hsa-miR-3139
- hsa-miR-216a-3p
- hsa-miR-30e-3p
- hsa-miR-450a-1-3p
- hsa-miR-30b-3p
- hsa-miR-143-3p
